Organism: Homo sapiens
Source: DisGeNET, all sources
Class: Finding

Score 0.1 to 0.3 (6):
FBN1, LMNA, SMAD4, PSMB8, ZMPSTE24, SLC29A3

Disease: Stiff skin
UMLS: C3276815
